# positive regulation of ATF6-mediated unfolded protein response

Organism: Bos taurus
Source: Gene Ontology annotations
Aspect: biological process
Evidence codes: IEA electronic annotation

Any process that activates or increases the frequency, rate or extent of the ATF6-mediated unfolded protein response.

Genes annotated directly (1):
- ATF6 (activating transcription factor 6): involved in, IEA

Identifier: GO:1903893
Synonyms: positive regulation of activating transcription factor 6 signaling in unfolded protein response; positive regulation of ATF6 branch of UPR; positive regulation of endoplasmic reticulum unfolded protein response; ATF6 signaling; positive regulation of UPR signaling by ATF6 stress sensor; up regulation of activating transcription factor 6 signaling in unfolded protein response; up regulation of ATF6 branch of UPR
Parent terms: is a positive regulation of endoplasmic reticulum unfolded protein response; is a regulation of ATF6-mediated unfolded protein response
Regulates: positively regulates ATF6-mediated unfolded protein response
